Organism: Homo sapiens
Source: Blood transcription modules (Li and others, 2014)

Genes (10):
- DEFA5 (defensin alpha 5)
- RBFOX1 (RNA binding fox-1 homolog 1)
- GRIN2B (glutamate ionotropic receptor NMDA type subunit 2B)
- SLC7A11 (solute carrier family 7 member 11)
- TUBB4A (tubulin beta 4A class IVa)
- DMD (dystrophin)
- IFNA14 (interferon alpha 14)
- BPIFA1 (BPI fold containing family A member 1)
- BRINP1 (BMP/retinoic acid inducible neural specific 1)
- CYP11B1 (cytochrome P450 family 11 subfamily B member 1)

Module: TBA (M98.1)
